17192395-TableS2b
Homo sapiens, Harmonizome dataset GeneSigDB Published Gene Signatures

Study: PMID:17192395
Link: http://genesigdb.org/genesigdb/signaturedetail.jsp?signatureId=17192395-TableS2b
Set type: PubMedID
Association: gene-PubMedID associations by PubMedID of publication reporting gene signature
Measurement: association by data aggregation

Genes (498):
AACS, AASS, ABHD17A, ABHD17AP5, ABHD4, ABI1, ACP6, ACSF2, ACTA2, ACTB, ACTC1, ACTN1, ACTR3, ADA, ADAM10, ADGRG1, ADNP, AGO1, AGPAT2, AKIRIN2, AKR1B1, ALDH1A1, ALPK1, AMPD2, ANGPT1,
ANPEP, ANXA11, AOAH, AP1M1, AP1S2, APBA2, APH1B, APOB, ARF3, ARHGAP18, ARHGAP25, ARHGAP42, ARHGAP45, ARHGAP9, ARHGDIA, ARHGDIB, ARL6IP5, ARMCX1, ARPC1B, ARPC2, ARRB1, ART4, ASB7, ASB9, ASL,
ATP13A2, ATP2A3, ATP8A1, BACE2, BATF, BBLN, BBS1, BID, BMAL1, BTBD2, BTN3A3, C3orf52, C7orf25, CACNA2D3, CAMK1, CAMK2G, CAP1, CARD19, CARMIL1, CASP4, CASP7, CATSPER1, CAV1, CAV2, CBFB,
CBLL1, CCDC106, CCDC85B, CCL5, CCND1, CCND3, CD4, CD40, CD69, CD74, CD84, CD9, CD99L2, CDIP1, CDK2AP2, CDKL1, CFP, CGRRF1, CIB3, CLIC1, CLIP2, CLU, CMAS, CNN2, CNPY3,
COMT, COTL1, COX16, CPXM1, CREB3L4, CRYL1, CSRP1, CTDSPL, CTRL, CTSW, CXCL1, CXCL2, CXCR4, CYFIP1, CYFIP2, CYTH2, CYTH4, DAB2, DAD1, DAP, DBP, DDAH2, DDTL, DEF6, DENND1C,
DGKD, DHCR24, DKK1, DLGAP4, DNAAF3, DNAJB5, DNM1L, DNMT3B, DOK2, DOK3, DUSP22, EFNB1, ELF4, ELMO2, EMD, EMILIN1, ENPEP, EPHX2, ERG, EVA1B, EVL, FAIM, FCER1A, FCER1G, FERMT3,
FES, FHOD1, FKBP10, FKBP1B, FLNA, FNBP1L, FOSL1, FUT8, FYB1, FYN, G3BP2, GALK1, GALNT14, GAS2L1, GGTLC1, GIPC1, GIT1, GIT2, GJA4, GK2, GMFG, GNAQ, GNG11, GNG7, GP1BA,
GP9, GPD2, GPR171, GPX1P1, GPX7, GRAP, GRSF1, GSN, GSTM4, H2BC11, H4C9, HACD1, HEXIM1, HGD, HINT2, HLA-B, HLA-DMA, HLA-DPA1, HLA-DPB1, HLA-DRB3, HLA-G, HMG20B, HMMR, HOMER2, HPCAL1,
HSD17B14, HYAL3, HYI, ICAM2, IFITM2, IFITM3, IKBKE, IL21R, IL9R, ILK, ING2, INSIG1, INSIG2, IRF5, ITGA2B, ITGA6, ITPKA, ITPKB, JAK1, KCNIP2, KCNRG, KDM2A, KIAA0513, KIF2A, KLHL29,
KRT15, LAMB2, LAMTOR1, LAT2, LCP2, LGALS12, LIMA1, LIMD2, LIMS1, LIPA, LOXL3, LSS, LST1, LTBP1, LY6G5C, MACO1, MAFG, MAGED1, MAGEE1, MANF, MAPK12, MAPKAPK3, MATK, MAX, MDK,
MED12L, MED31, MEF2C, MEIS1, MEST, MGLL, MGME1, MGMT, MICAL1, MLC1, MOB3A, MSN, MSRB2, MTSS1, MYCT1, MYL12A, MYLK, MYO10, MYO1F, NAA38, NAT8, NBEAL2, NCF4, NCKAP1L, NDUFA5,
NEK6, NEURL2, NFKBIA, NFU1, NHERF1, NID1, NINJ2, NIT2, NKX2-1, NLRC5, NLRX1, NOTCH4, NPDC1, NPR3, NR1H3, NR1I3, NRDE2, NREP, NRP1, NT5C, NT5C3A, NT5M, NUDT3, OAS3, OBSL1,
OGG1, PACC1, PAPSS1, PAPSS2, PARVG, PCDH20, PCSK6, PCYOX1L, PDE6G, PDGFA, PDIA4, PDK2, PDLIM1, PDLIM7, PECAM1, PEPD, PF4, PFKP, PGAP4, PGM1, PHYKPL, PIK3R5, PIMREG, PLAAT4, PLAC8,
PLCB2, PLCG2, PLEKHO1, PLGRKT, PLP2, PLPP5, PLSCR3, PLXDC2, PLXNB2, PMM2, PNKD, POLM, PPARG, PPBP, PPIB, PPIF, PPP1R14A, PRDM4, PRKACB, PRKCD, PRMT2IP, PROS1, PRR5L, PRSS50, PRTFDC1,
PSMB8, PSTPIP2, PTAFR, PTGER3, PTP4A1, PTP4A3, PTPN12, PTPN6, PTPRCAP, PYCARD, PYROXD2, QSOX1, RAB14, RAB32, RAB33A, RAB8A, RAMP1, RARG, RCBTB2, RESF1, REX1BD, RGS14, RGS18, RGS3, RHO,
RIPOR2, RITA1, RNF130, ROBO2, ROBO3, ROCK2, RRAS, RRN3, RSPH1, RSU1, RTN4, SCAMP2, SDF2L1, SELP, SEMA6C, SEPTIN11, SEPTIN4, SEPTIN5, SERPINB1, SERPINB6, SERPINE2, SH3BGRL2, SLA, SLA2, SLC16A3,
SLC20A2, SLC24A3, SLC29A2, SLC2A9, SLC39A4, SLC44A1, SLC50A1, SLC67A1, SLCO3A1, SLX1B, SMARCB1, SMYD3, SNAPC3, SNCA, SNRPN, SOD2, SPA17, SPATA20, SPINT2, SPNS1, SPR, SPTB, SQOR, SSR1, ST3GAL6,
ST8SIA2, STARD3NL, STOM, STX11, STXBP2, SUCNR1, SULT1A2, SWT1, SYPL1, SYT11, TACC1, TAGLN2, TAPBPL, TBXAS1, TCEA2, TCEAL1, TCEAL2, TCEAL3, TCEAL4, TCEAL8, TCEAL9, TEX264, TFEC, TGFB1I1, THBS1,
TM2D2, TM7SF2, TMEM40, TMEM45A, TMEM63A, TMSB4Y, TNFRSF14, TNFRSF1A, TPM2, TPM4, TRAM1, TRAPPC6A, TREML2, TRIM8, TRO, TRPM4, TSC22D3, TSNAX, TSPAN15, TSPAN18, TSPAN32, TSPAN9, TTC27, TTC38, TUBA4A,
TUBB1, UBA7, UBASH3B, UBE2C, UPP1, VAMP3, VANGL1, VASP, VAV1, VCL, VGLL4, VSIG2, VWF, WDFY2, WFDC1, WRNIP1, XBP1, XYLT2, ZBTB16, ZC4H2, ZNF175, ZNF564, ZYX
